Organism: Homo sapiens
Source: HumanCyc, Enrichment Map gene sets

Genes (7):
ACVR2A, BMP2, BMPR1B, BMPR2, SKI, SMAD4, ZFYVE16

Pathway: BMP Signalling Pathway
Identifier: REACT_12034.NULL
